metal ion binding
Candida tropicalis MYA-3404, Gene Ontology annotations

Binding to a metal ion.

Identifier: GO:0046872
Synonyms: metal binding
Parent terms: is a cation binding
Child terms with annotated genes: magnesium ion binding (47); calcium ion binding (23); alkali metal ion binding (1); transition metal ion binding (409)
Aspect: molecular function
Further genes annotated only to more specific terms: 462
Evidence codes: IEA electronic annotation

Genes annotated directly: enables, IEA (60):
ACC1, ADE2, ADE5,7, ATX1, AXL1, CAR1, CCC2, CCS1, CPA2, CRP1, CTRG_00430, CTRG_00456, CTRG_00797, CTRG_01132, CTRG_01237, CTRG_01262, CTRG_01303, CTRG_01311, CTRG_01398, CTRG_01910, CTRG_02123, CTRG_02326, CTRG_02328, CTRG_02366, CTRG_02370,
CTRG_02806, CTRG_02870, CTRG_03431, CTRG_04696, CTRG_04991, CTRG_05122, CTRG_05252, CTRG_05269, CTRG_05543, CTRG_05546, CTRG_05626, CTRG_05751, CTRG_05882, CTRG_06027, CTRG_06129, CYM1, DUR1,2, ENA2, FAB1, GLO1, HEM2, LSC2, MAS1, MAS2, PEP7,
PMA1, PMC1, PMR1, PYC2, QCR2, SOD2, SOD6, STE23, URA2, VPS27
